Organism: Aspergillus nidulans FGSC A4
Source: Gene Ontology annotations
Aspect: molecular function
Evidence codes: IEA electronic annotation

Genes annotated directly (1):
- agaA: enables, IEA

GO term: ornithine carbamoyltransferase inhibitor activity
Binds to and stops, prevents, or reduces the activity of ornithine carbamoyltransferase.
Identifier: GO:0090369
Parent terms: is a enzyme inhibitor activity
